Organism: Macaca mulatta
Source: Gene Ontology annotations
Aspect: molecular function
Evidence codes: IEA electronic annotation

Genes annotated directly: enables, IEA (8):
POFUT2, POFUT3, FUT1, POFUT4, FUT9, FUT7, A0A5F7ZJX0, A0A5F7ZUL7

Further genes annotated to more specific terms (3):
FUT8, LOC722582, POFUT1

GO term: fucosyltransferase activity
Catalysis of the transfer of a fucosyl group to an acceptor molecule, typically another carbohydrate or a lipid.
Identifier: GO:0008417
Parent terms: is a hexosyltransferase activity
Child terms with annotated genes: 3-galactosyl-N-acetylglucosaminide 4-alpha-L-fucosyltransferase activity (1); alpha-(1,2)-fucosyltransferase activity (3); alpha-(1->3)-fucosyltransferase activity (5); alpha-(1->6)-fucosyltransferase activity (1); peptide-O-fucosyltransferase activity (4)
